Factor: ZNF507 (zinc finger protein 507)
Organism: Homo sapiens
Source: GTRD 20.06
Method: at least one ChIP-seq meta-cluster of the factor in the promoter, -1000 to +100 bp from the transcription start site

Bound genes (733):
RBM28, MIR550A1, PRDX6, ARRDC1, CEP162, METAP1D, CAMK2D, USF1P1, RNMT, VAC14, AIDA, GNPTG, GPATCH3, PIK3C2A, MFSD11, RCAN1, GPNMB, CCNT1, FLCN, ENSG00000255507, SPNS1, MIR3910-2, AL035427.1, ENSG00000231533, MAP3K12,
ENSG00000269749, SCAMP3, ENSG00000232409, MARF1, ENSG00000277795, RRAGC-DT, SLC25A12, GPRASP3, NPTN, CDK20, RBM19, TDG, IFRD1, QTRT1, AC005332.4, LCDR, SLC38A2-AS1, DNAJC8, KDM3A, BAX, IFI30, VPS26A, EEF2, ARL2, NDUFAF5,
HSD11B1L, HBP1, PLA2G4C, MIR6879, PIP4K2C, ANKRD10, MAPK3, FNIP2, VPS8, ENSG00000254692, ICA1L, EMC2, MIR550B2, GUSB, ENSG00000279259, NAPSB, ENSG00000248503, GALNS, EIF4A1, SLC33A1, EME1, RBM15, CTNS, BROX, FEN1,
CCNG2, MELTF-AS1, ATP6V1A, PTEN, TOGARAM1, ENSG00000235084, DVL2, TCN2, GNPDA1, BPTF, PABPN1, PALB2, PPP1R26, DCTN5, ENSG00000230204, UGGT1, VPS41, AC022146.2, WDR81, RAB21, DIP2B, DDX3X, NEU1, ZFYVE26, CDK7,
TNFAIP3, OSGEP, PPM1H, GTF2H1, UROD, ISG20, AP001160.2, GLA, MIR8059, ASPSCR1, TRMT10B, TOP3A, AARS1, ENSG00000262304, WDR62, MAF, SASH1, C6orf52, ARLN, HOXB7, USP31, IGHD3-3, HNRNPH2, GNS, UBAP2,
ATP6AP1-DT, LACTB2, AC100774.1, ENSG00000237945, FOXM1, OTUD3, TULP3, SLC25A26, SLC25A38, STK3, ENSG00000253907, EIF4A3, NAGPA, UBXN6, AC080013.5, AL354707.1, G3BP1P1, RN7SKP114, AC092119.2, MAP1LC3B, RCBTB1, LNPK, GBA1, PWWP2A, RNU4-42P,
SHPK, MIR548AW, KLHL24, APEX1, NEURL2, SOCS2, RAB5A, ISLR2, RHCG, TPP1, PNPLA7, GET3, SOCS5, NRBF2, NPY1R, RNF181, SCAMP4, LATS2, EIF2S1, SERF2, ADAT3, EFCAB10, EPC1-AS1, NTMT1, DUSP3,
COX7A2L, FAM187A, AC112220.2, GABARAP, AL139246.5, SLC38A7, CDIPTOSP, PDCD6IP, LIMA1, DENND6A-DT, CENPP, DCPH1, ENSG00000279300, TMEM116, NAA40, CD164, ENSG00000238045, MOV10, ENSG00000233825, ATP6V0D1, CNPPD1, MARCHF8, ENSG00000235266, HEXA-AS1, ATG3,
LOC124905013, ANKRD40CL, TMEM185B, DCAF13, SEPHS2, MICOS13, ENSG00000249898, CASP9, TSC2, ENSG00000235101, RMND1, MAFG, KAT5, MCM2, TSR2, ZNF292, ADNP, PET117, LTAP1, MAP2K4P1, ZFP62, AL023803.3, BCL6, HECTD3, AC044784.1,
DHDDS, STX6, VPS35, UQCRC2, CTSA, SLC25A36, VPS11, HMOX1, FAM9CP1, LSM5, C19orf47, ENSG00000263293, IGF2R, SLC61A1, NAA50, DHX35, SCLY, KCNG3, SPRING1, ADAR, DYRK1A, HPS1, GET4, LEMD3, MITD1,
RNFT2, MFSD1, RNF43, ENSG00000237301, MED28, HMGCS2, AC025262.1, STK25, CCAR1, LOC124900174, SUPT16H, MIR550B1, UBAP2L, MRPL27, SDHC, GIGYF2, CDIPT, ATP6AP1, RNASEK-C17orf49, SPOCD1, HACL2, MBD6, TOM1L2, ILF3-DT, VAV3,
TSR3, LOC107986277, KAT14, SNIP1, VAPB, AP000347.2, ENSG00000229989, SRSF3, GTF2A1-AS1, EIF4B, RAB3GAP2, SIRT6, PENK-AS1, MCMBP, MFF-DT, STT3A-AS1, ENSG00000260729, RAMACL, ENSG00000261832, HEG1, VEPH1, TRAPPC8, WASHC2A, LINC02851, AC243960.3,
ENSG00000273345, MPV17, ANAPC5, ACTMAP, LOC124902769, MFF, HEXA, RAD51AP1, AP005262.2, ENSG00000258311, DTNA, DNAAF19, ENSG00000174840, YOD1, TEX10, ACOX1, USP32, ARHGAP12, LINC03146, FBXO31, MED28-DT, SAE1, ENSG00000250644, SEC23IP, ALDH6A1,
CRACDL, AGTRAP, RIOK3, CREBRF, POLDIP2, AP001432.1, GBA1LP, TZMP1, HDAC4-AS1, MORC2, ERP29, ATP6V1E1, ATXN1L, TMEM126A, ATP6V0B, AL117332.1, TRAPPC2L, C12orf43, MCOLN1, PES1, IQSEC1, ENSG00000182912, COMMD4, ATP6V0C, SMCR8,
ILF3, ENSG00000272677, ACIN1, HMGCL, MIR550A2, FAM117A, UTP20, LDHBP1, INTU, CLCN6, RNF185, MAX, AC018690.1, AP001437.1, AKT2, SNRPA, KLHL12, KDM4C, PPIL4, DIAPH1, TNPO2, TSLIG1, ENSG00000253697, STEEP1, PFKFB2,
UBE4B, ENSG00000260526, LAMTOR3, SLC68A1, ALG1, IGLV1-47, LGALS8-AS1, WDR19, RNVU1-2A, RELB, AL442128.2, PAK1IP1, ENSG00000235944, DRC3, PRRC2C, ASXL2, LRPPRC, RHNO1, ENSG00000247199, SLC36A1, DNAJC13, NOS3, ZFYVE1, COMMD8, RC3H2,
HCFC1R1, ENSG00000220804, RBM15-AS1, POLD1, ADI1P3, COL9A2, DDX19B, FAM13A, TMEM232, LINC02231, DOHH, ALG10B, AC009088.3, ARFGEF2, FDX2, TMEM131, UBXN1, FAHD1, SSR3, KAT7, PAGE5, DUSP7, DDB2, COX5A, CLCN7,
NUP188, PEPD, C1QTNF6, SLMAP, FUCA2, UBE2B, ENSG00000223620, ENSG00000213080, ZZZ3, AVL9, RAET1K, LINC00652, ENSG00000167807, PCM1, FERRY3, NTHL1, ESF1, COQ4, AC135048.2, SYNE2, COA7, RPUSD4, SLC25A46, LINC02863, ENSG00000261431,
ENSG00000130703, SEL1L3, CTSD, EFHB, ENSG00000279362, UQCC6, WDR6, LOC124901355, LGALS8, LINC01164, ZNF778, MRPL41, BLOC1S3, HAGH, RNASEK, MVP, CALR, LOC101929408, CHMP4A, SREK1, ENSG00000264187, FBXO38, SBNO1, SLC3A2, TCN1,
SBNO2, CD70, DENND6A, PKD1L2, TSC1, GTF2A1, CHIC1, TMEM258, LINC01285, AC026691.1, GNB2, DYM, WASHC2FP, AKT1S1, ADNP2, BCL2L13, Y_RNA, GEM, RAD9A, HOXC13, ATP6V1D, ENSG00000258623, SUB1, ANKRD13A, MIR3928,
AHCYL2, TBC1D17, RPL36, MTRF1LP1, TCEAL4, ENSG00000264772, STT3A, RNF220, SYT12, SLC25A32, TADA1, GLMP, ENSG00000273217, WASHC5, BHLHE40, ALDH1A2, DTX3, ANKRD12, SH3BP2, DPH6, KIDINS220, ENSG00000200570, TRAPPC6A, HOXC5, RRAGC,
IST1, LOC107984643, LRRC37A3, ARL8B, GUF1, XKR9, SMNDC1, AL451085.1, TOM1, FNIP1, ENSG00000215067, XKR3, ENSG00000259784, USP28, MTHFR, PIP4P1, COMMD3-BMI1, ITGA7, COMMD3, BPHL, KIF16B, ATP6V1C1, AL008635.1, SQSTM1, PICALM,
ENSG00000261067, PIERCE1, AL354919.1, WASHC2C, ENSG00000144455, LINC-PINT, GUSBP11, CHCT1, TMEM126B, ACAD9, NR6A1, VPS50, SLC35B2, ENSG00000256861, VMA22, EFCAB13, HELQ, LOC100128939, IKBKG, MILIP, RRAGB, ORC6, THRAP3, MRPS2, GIT2,
SUPV3L1, AL357078.1, SGO1, USPL1, RETREG2, PARL, UBALD2, BCL7C, ATP6V1H, ATP6V1G1, AC068580.1, STX4, SLC49A4, MRPL30, CLN3, PLCG1-AS1, SRSF2, DEPDC1, EFTUD2, CUTA, AL118558.3, HDAC4, IL5, LAMP1, IMP4,
AC025442.1, AMDHD2, SKAP2, GRN, VPS35L, LAPTM4A, DUSP1, CAPZA2, GFI1B, THAP8, PDGFB, SEMA4C, RNU7-27P, AKAP11, C7orf25, RUFY1, RPP30, OPLAH, KLHL28, ADCK1, MIMS1, SRPK2, LMTK2, RIMOC1, ATXN7L1,
TPRA1, PLA2G6, MIGA2, EPG5, WWP2, TAMM41, SLC38A2, NDUFV2-AS1, CHM, ENSG00000277108, AP005328.1, VPS18, ATP6V0D1-DT, TAF6L, NSMCE2, AL359711.2, ATP7A, WBP2, PHTF2, AFF4-DT, ENSG00000235354, CRB3, NOL8, NFATC3, OR10H3,
LIN52, ENSG00000223734, UVRAG, PLD3, PPT1, ENSG00000283299, TRMT1, CDK4, DNAJC16, HERPUD1, RIT1, SPG21, PMEL, RAB5B, TNRC6B, TBCEL, ABCB6, CDK16, NAPA, UBE2Q1, AP5Z1, CCDC167, GDF15, VPS33A, SYNE1,
AC026358.1, MIR4661, AFF4, SIRT5, FNDC3A, ZNF322, ZNF780A, MRPS18C, HPS5, ATG14, ENSG00000235079, RAD50, FADS2, ENSG00000280426, SPPL3, USP44, LINC01278, HSPBAP1, DLG2, ZDHHC1, HIF1A, OR10H4, XIST, CLCN5, NUDC,
GATB, PBXIP1, BLOC1S1, HAPSTR1, PTBP1, DCTN4, PPP4R1, CDKL3, SIRT1, LAMTOR1, RAB7A, ENSG00000258924, FAM21EP, ARSK, DUS3L, ENSG00000231304, HNRNPD, RBBP4, HPS3, DOLK, ENSG00000279584, COMMD9, SLC35A5, GALC, SNHG29,
SKIC3, SIRAL1, CUL5, MTHFD2P2, NUDCD3, ZNF507, VMA12, S100PBP
